# Histoplasmosis

Organism: Homo sapiens
Source: Enrichr library Jensen DISEASES
Set type: genes associated with a disease
Resource: http://diseases.jensenlab.org/

Genes (17):
- CD80 (CD80 molecule)
- RELB (RELB proto-oncogene, NF-kB subunit)
- TNF (tumor necrosis factor)
- ERVW-1 (endogenous retrovirus group W member 1, envelope)
- GPR75 (G protein-coupled receptor 75)
- UNC119 (unc-119 lipid binding chaperone)
- RELA (RELA proto-oncogene, NF-kB subunit)
- MUC13 (mucin 13, cell surface associated)
- CYLC1 (cylicin 1)
- RHAG (Rh associated glycoprotein)
- REL (REL proto-oncogene, NF-kB subunit)
- LGALS3BP (galectin 3 binding protein)
- ATP6V1A (ATPase H+ transporting V1 subunit A)
- POLR3B (RNA polymerase III subunit B)
- ACP5 (acid phosphatase 5, tartrate resistant)
- CLEC7A (C-type lectin domain containing 7A)
- TONSL (tonsoku like, DNA repair protein)
